Set: 19118092-TableS2
Species: Homo sapiens
Database: Harmonizome dataset GeneSigDB Published Gene Signatures
Study: PMID:19118092
Link: http://genesigdb.org/genesigdb/signaturedetail.jsp?signatureId=19118092-TableS2
Set type: PubMedID
Association: gene-PubMedID associations by PubMedID of publication reporting gene signature
Measurement: association by data aggregation

Genes (8):
- CASP12 (caspase 12 (gene/pseudogene))
- COL3A1 (collagen type III alpha 1 chain)
- ELN (elastin)
- F2R (coagulation factor II thrombin receptor)
- IL6ST (interleukin 6 cytokine family signal transducer)
- SERPINF1 (serpin family F member 1)
- TGFB1 (transforming growth factor beta 1)
- TIMP2 (TIMP metallopeptidase inhibitor 2)
